Organism: Homo sapiens
Source: Alliance of Genome Resources disease annotations
Evidence codes: IEA electronic annotation

Associated genes (1):
- PRKAR1A (protein kinase cAMP-dependent type I regulatory subunit alpha): implicated via orthology, IEA based on Prkar1a (Mmu)

Further genes annotated to more specific terms (3):
PRKACA, PDE8B, PDE11A

Disease: primary pigmented nodular adrenocortical disease
An adrenal cortex disease characterized by small to normal sized adrenal glands containing multiple small cortical pigmented nodules.
Identifier: DOID:0060280
Synonyms: PPNAD
Parent terms: is a adrenal cortex disease
Child terms with annotated genes: primary pigmented nodular adrenocortical disease 1 (1); primary pigmented nodular adrenocortical disease 2 (1); primary pigmented nodular adrenocortical disease 3 (1); primary pigmented nodular adrenocortical disease 4 (1)
